GO term: molybdopterin-synthase sulfurtransferase activity
Species: Macaca mulatta
Database: Gene Ontology annotations
Description: Catalysis of the reaction: [Molybdopterin-synthase sulfur-carrier protein]-Gly-Gly-AMP + [cysteine desulfurase]-S-sulfanyl-L-cysteine = AMP [molybdopterin-synthase sulfur-carrier protein]-Gly-NH-CH(2)-C(O)SH + cysteine desulfurase.
Identifier: GO:0061604
Parent terms: is a sulfurtransferase activity
Aspect: molecular function
Evidence codes: IEA electronic annotation

Genes annotated directly (1):
- MOCS3 (molybdenum cofactor synthesis 3): enables, IEA
